GO Biological Process Annotations 2015
Organism: Homo sapiens
Source: Harmonizome

APOA1, APOB, APOBEC1, APOE, LCAT (lipoprotein biosynthetic process; The chemical reactions and pathways resulting in the formation of any conjugated, water-soluble protein in which the nonprotein group consists of a lipid or lipids. (Gene Ontology, GO_0042158))
BCL10, IL17F (lymphotoxin a biosynthetic process; The chemical reactions and pathways resulting in the formation of the cytokine lymphotoxin A. (Gene Ontology, GO_0042109))
GJA1 (milk ejection; An automatic response to suckling, beginning with a nerve impulse from a receptor in the mammary gland and ending with the ejection of milk from the gland. Signaling never reaches a level of consciousness. (Gene Ontology, GO_0060156))
DNPH1, NT5M (deoxyribonucleoside monophosphate catabolic process; The chemical reactions and pathways resulting in the breakdown of a deoxyribonucleoside monophosphate, a compound consisting of a nucleobase linked to a deoxyribose sugar esterified with phosphate on the sugar. (Gene Ontology, GO_0009159))
IFNG (cellular response to interleukin-18; Any process that results in a change in state or activity of a cell (in terms of movement, secretion, enzyme production, gene expression, etc.) as a result of an interleukin-18 stimulus. (Gene Ontology, GO_0071351))
BANK1, C1QTNF3, C5AR2, GAS6, RABGEF1 (negative regulation of interleukin-6 secretion; Any process that stops, prevents or reduces the frequency, rate or extent of interleukin-6 secretion. (Gene Ontology, GO_1900165))
DCK, DGUOK, DUT, TK1, TK2, TYMS (deoxyribonucleoside monophosphate biosynthetic process; The chemical reactions and pathways resulting in the formation of a deoxyribonucleoside monophosphate, a compound consisting of a nucleobase linked to a deoxyribose sugar esterified with phosphate on the sugar. (Gene Ontology, GO_0009157))
DRD4, EDNRB, OXT, OXTR, P2RY1, VIP (positive regulation of penile erection; Any process that increases the rate, frequency or extent of penile erection. Penile erection is the hardening, enlarging and rising of the penis which often occurs in the sexually aroused male and enables sexual intercourse. Achieved by increased inflow of blood into the vessels of erectile tissue, and decreased outflow. (Gene Ontology, GO_0060406))
PLA2G1B (multicellular organismal lipid catabolic process; The chemical reactions and pathways resulting in the breakdown of lipids, occurring at the tissue, organ, or organismal level of a multicellular organism. (Gene Ontology, GO_0044240))
BIRC2, WDR48 (regulation of protein monoubiquitination; Any process that modulates the frequency, rate or extent of protein monoubiquitination. (Gene Ontology, GO_1902525))
AHCY (homocysteine biosynthetic process; The chemical reactions and pathways resulting in the formation of homocysteine, 2-amino-4-sulfanylbutanoic acid. (Gene Ontology, GO_0071268))
LCAT, SOAT1, SOAT2 (cholesterol esterification; A lipid modification process in which a sterol ester is formed by the combination of a carboxylic acid (often a fatty acid) and cholesterol. In the blood this process is associated with the conversion of free cholesterol into cholesteryl ester, which is then sequestered into the core of a lipoprotein particle. (Gene Ontology, GO_0034435))
PINK1 (regulation of cristae formation)
BAX (release of matrix enzymes from mitochondria; The process in which enzymes, such as aspartate aminotransferase, are enabled to move from the mitochondrial matrix into the cytosol, as part of the apoptotic process. (Gene Ontology, GO_0032976))
CYP4A11, CYP4F12, CYP4F2, CYP4F3 (leukotriene catabolic process; The chemical reactions and pathways resulting in the breakdown of a leukotriene, a pharmacologically active substance derived from a polyunsaturated fatty acid, such as arachidonic acid. (Gene Ontology, GO_0036100))
CDH3, GAL, MSX2, TGFB2, WNT10B (regulation of hair follicle maturation; Any process that modulates the frequency, rate or extent of hair follicle maturation. (Gene Ontology, GO_0048819))
LEP (regulation of glutamine transport; Any process that modulates the frequency, rate or extent of glutamine transport. (Gene Ontology, GO_2000485))
SLC1A4 (hydroxyproline transport; The directed movement of hydroxyproline into, out of or within a cell, or between cells, by means of some agent such as a transporter or pore. (Gene Ontology, GO_0034589))
CFTR, TCAF1 (positive regulation of anion channel activity; Any process that activates or increases the frequency, rate or extent of anion channel activity. (Gene Ontology, GO_1901529))
CD36, SSC5D, TIRAP, TLR1, TLR2, TLR6 (response to bacterial lipoprotein; Any process that results in a change in state or activity of an organism (in terms of movement, secretion, enzyme production, gene expression, etc.) as a result of a bacterial lipoprotein stimulus. (Gene Ontology, GO_0032493))
EDA2R, ERF, ITGA6, ITGAM, VPS52 (ectodermal cell differentiation; The process in which relatively unspecialized cells acquire specialized structural and/or functional features of an ectodermal cell. Differentiation includes the processes involved in commitment of a cell to a specific fate. (Gene Ontology, GO_0010668))
ACHE (neurotransmitter receptor biosynthetic process; The chemical reactions and pathways resulting in the formation of neurotransmitter receptors. (Gene Ontology, GO_0045212))
MEN1, RUNX2, SMAD1, SMAD5 (osteoblast fate commitment; The commitment of mesenchymal cells to the specific cell fate of an osteoblast. An osteoblast is a bone-forming cell which secretes an extracellular matrix. Hydroxyapatite crystals are then deposited into the matrix to form bone. (Gene Ontology, GO_0002051))
ENPP2, LIPC, PNPLA8 (phosphatidylcholine catabolic process; The chemical reactions and pathways resulting in the breakdown of phosphatidylcholines, any of a class of glycerophospholipids in which the phosphatidyl group is esterified to the hydroxyl group of choline. (Gene Ontology, GO_0034638))
IL33 (negative regulation of immunoglobulin secretion; Any process that stops, prevents, or reduces the frequency, rate or extent of the regulated release of immunoglobulins from a cell. (Gene Ontology, GO_0051025))
PON3 (phenylacetate catabolic process; The chemical reactions and pathways resulting in the breakdown of phenylacetate. (Gene Ontology, GO_0010124))
CPAP, FBXO5, FGF13, MAP7D3, TPPP, TRPV4 (microtubule polymerization; The addition of tubulin heterodimers to one or both ends of a microtubule. (Gene Ontology, GO_0046785))
ACSS1, ACSS2 (acetate biosynthetic process; The chemical reactions and pathways resulting in the formation of acetate, the anion of acetic acid. (Gene Ontology, GO_0019413))
TRMT61B (mitochondrial trna methylation; The posttranscriptional addition of methyl groups to specific residues in a mitochondrial tRNA molecule. (Gene Ontology, GO_0070901))
ACVR1, NKX2-5, TBX3, WT1 (cardiac cell fate commitment; The commitment of cells to specific cardiac cell fates and their capacity to differentiate into cardiac cells. Cardiac cells are cells that comprise the organ which pumps blood through the circulatory system. (Gene Ontology, GO_0060911))
